NB17
Homo sapiens, Harmonizome dataset COSMIC Cell Line Gene Mutation Profiles

Set type: cell line
Association: gene-cell line associations by mutation of gene in cell line
Measurement: gene mutation by data aggregation

Genes (683):
MRTFA, ITGA5, RPTOR, SLC4A10, ASNSD1, PHF19, PNOC, PTPN13, BYSL, GPRC5A, BAG3, GPR17, SPAG5, CDH23, GSTM4, SCN11A, LMF1, MARVELD2, PCDHB7, ERCC4, MYOM3, IFIT2, HLA-DOA, RAI14, DNAH10,
HIF1A, PLA2G4C, PLXNB2, CALML6, LIME1, TAS2R16, PDGFRA, BLTP3B, CDH15, CNTFR, NPRL2, CHD6, TET1, ABCA5, CCDC144NL, NAV2, HERC2, WDR48, PITPNM2, INO80D, SLC20A1, KIAA1671, DAB2IP, CCDC22, ZNF117,
SEPTIN1, SH3GLB2, CELA3A, COG1, PKD1L1, MDH1, NSD1, RRAGC, KCNU1, PIEZO1, ZNF385B, PLXNA1, SENP7, DLL1, ANO7, VEZT, DRC4, CATSPERG, ALKBH7, SALL3, FNDC3B, WDR76, TAF3, POGLUT1, SRCAP,
GLE1, ACAP1, SP140, DDX59, BMP1, COL6A6, RIPOR3, ANK2, CERS4, CROT, GABRR2, SCNN1A, GPR153, COL4A1, SLC38A10, RYR2, EEA1, RAB26, OR6M1, CTR9, TXNRD2, CPXM1, IL12RB1, SRSF1, TAF6L,
THUMPD1, CHSY3, RNF141, PTPRM, DOP1B, A2ML1, CARD16, GAL3ST1, IRF5, PTPRQ, PNPO, PSD4, ADAMTS10, LRRC31, EHBP1, TRPM3, EME1, MYO5B, TRAK1, LRRCC1, DCDC1, TCF20, SEC23IP, DRC12, OR13C5,
TAP1, SEMA4B, IDUA, CFHR2, SPANXN2, NLRP14, ANKRD35, IRF8, ZNF670, ROCK1, MMP25, POTEA, ASB17, KIRREL3, MMP17, JADE2, TUBGCP2, ANKS1B, SUOX, PSMA8, TRPV4, RWDD2A, TDP1, CD14, CAMK4,
PCDHB2, MBOAT4, LTB4R, FAT1, GIGYF2, CRTAC1, DNAAF1, GBA1LP, CCNF, TNR, DNAH11, USP40, H1-1, CAMTA1, EFR3B, ITPR3, ZFHX3, ABCC8, F5, ATP6V0A2, KATNIP, PRB1, C1QTNF7, FOXB2, TRPV2,
ATR, GRM3, INSRR, GJA10, MYH13, FAT2, ABCC1, MYH7B, DYNC2H1, CSPG4, PCDHB15, TESC, JPH3, HEATR6, CLCA1, TLE6, SIPA1L2, GSPT1, TIGD4, PLK1, USP20, NWD2, FANCM, TAF1L, BTD,
MAN2B1, NTNG2, HCLS1, MCOLN1, STK11IP, KLHDC7A, DCBLD2, JCAD, MYH2, SPATA13, TXNDC2, AIFM2, LRP5, ABCC12, CFHR4, SRBD1, LY75, FLNC, P3H2, MAP3K12, ZNF43, TREML4, SLFN12L, CUEDC1, CPSF3,
CCDC92, PRMT7, PKHD1, RNF207, KIF19, NAT9, HAO1, DPF2, SLTM, AKAP7, EPHB3, ZNF34, MPDZ, NKX2-4, MYO3B, CCDC158, CCDC88B, NXPE4, TBC1D15, GLB1L2, KCNC2, DSCC1, RAPGEF2, TENT2, TTC12,
ANKRD17, SLC24A1, RANBP2, CNNM2, ROS1, CTAGE1, ZNF454, POM121C, MUC16, BMP5, ASCC3, OR5M9, INSC, VWDE, PGA4, KIAA0930, MITF, KRT72, RNASEL, DOK2, BDH1, LINGO4, IGSF5, TCHHL1, SUPT3H,
TTC39C, MARCHF6, GRAMD1C, RAD1, DNAH14, MYOM2, ARHGEF10, VSTM2A, FYB1, ADGRL2, DNAH17, ARMC9, CYB5R2, THSD7A, NWD1, PCSK5, PRAMEF4, GATB, MSRB3, LAMA5, ALDH9A1, OR2T4, METTL22, EYS, FSCN2,
MGAM, ADGRG7, EIF6, MAPK10, RTN4, ZNF66, GCKR, ZNF99, ARAP3, KMT2D, ZNF44, SLC25A5, MAP7, NFS1, KCNJ4, OXGR1, LCE1F, OR8D1, ERC2, SLC38A11, TMF1, STK32A, ADGRE1, RC3H1, MCM9,
BCAM, ADGRD2, MYO1G, KBTBD8, MROH2A, VPS54, PPP1R9A, CTNNA2, SKIL, DCT, RIOK1, ZZEF1, CD81, SERPINI2, NDUFA11, BCL11A, ZDHHC23, AKNA, GREB1L, KRTAP4-3, SLC9B2, SLC35G5, COL11A2, TAF5L, SLC7A1,
CYP2C19, ABHD12, BAHCC1, KAT6A, MPP3, PAG1, ASTN2, WIPI2, LRFN5, ATRN, SRRM4, URGCP, ZEB2, DCSTAMP, BACH1, IFT122, HYAL2, GPSM2, TAF1B, STAMBPL1, PRUNE2, DNAJC13, TNS3, CD79B, CLASRP,
SLIT1, SERGEF, KCNMA1, SLC39A12, CDH3, RICTOR, CTNND2, CCSER2, NIF3L1, TLK2, P2RY13, STMN4, WFS1, ACTL7A, SMG8, STARD10, SULT1C3, KMT2A, RGL2, MTHFD1L, TAF11, TTN, SEPTIN9, BPTF, PREX1,
LRRC2, MYL6, LRRC7, KDM3A, KCNE3, IL2RG, ADAMTS7, DOCK2, TNN, RCBTB1, STAT1, PI4KA, SNX31, CABP2, TTC3, MLIP, LARP1, ARID1A, DEPDC7, ACSM1, IFT52, TAS2R19, BUB1, ATP13A5, GHDC,
CEP120, RGS22, PARS2, OSBPL6, NTRK1, SH2B2, IQSEC2, NUMA1, XYLT2, ZNF638, TSSK1B, REPIN1, CCDC87, GC, TCAF2, MAMDC4, KLB, TXNDC11, FBXO30, GPR101, MYO10, PUS10, OR10J3, RHOXF2, B4GALNT1,
PI4KB, VDAC2, DRC11, RELN, FHIP1B, ANK3, JAG1, GZMB, ART5, PTPN4, WDR19, RPAP3, MKX, GAB2, CEP162, TRAFD1, DDX19B, PPL, BTBD16, OR2G2, TRIP12, TPPP, LLGL1, CCNYL2, OR1N1,
ALDH18A1, POLQ, ZFPM2, GPR52, TCTN3, FCRL6, SYT1, XRN1, CD36, PIGC, CPA2, RNF25, SHANK3, GPR37, CD74, MYH8, FRAS1, PPM1F, ANKRD24, DROSHA, FLG, MED26, IRF4, GDA, DRAM1,
WDR27, GTF2I, TOP3B, VCAM1, USF3, OSTC, FLG2, FMO1, RASSF8, EPX, ST6GALNAC2, GNAT2, ELMO1, ENPP4, ZNF729, FIS1, MAST4, PRDM13, SLC29A3, ABCB1, BPIFB6, PLA2G4A, OBSCN, ADGRD1, EIF3A,
MEGF11, SLC16A6, ZNF529, SETD2, QSER1, KCNN4, KRT82, SLC10A4, RCSD1, GAP43, OR9K2, LAMA1, COL1A1, SH3KBP1, SERTAD3, HADHA, CCAR2, OR6P1, MARK3, ZNF816, HGF, SUMO4, CHI3L1, MYCBP2, PGA5,
OGFRL1, ZNF25, TSR1, PPP6R1, D2HGDH, ASIC1, MEF2D, POM121L12, PPP6C, NISCH, FAM13B, NEXMIF, PTPN11, PCDHB8, MYO9A, PPP2R5E, OR9Q2, NTRK3, LGALS12, PTAFR, ADD1, TRRAP, ACRBP, TMEM106C, GPR156,
ZDHHC17, MAN2C1, RHBG, HBS1L, EPS8, HOXA13, EDC4, SLCO6A1, PDE4DIP, TPR, ACAD11, SLC30A7, ARK2C, C7, STOX1, POLR1A, STRBP, KDM2B, SDHA, PEX12, POM121L3P, LRRC37A3, GAB1, KLHL42, ATF7IP2,
RECQL4, ANKAR, B3GNT4, PPFIA2, TNFSF8, MUC17, GRIN2D, ZFP42, COPB2, CFAP58, FOLH1, UNC45A, PBX3, FCGR3B, RGS12, MDC1, MTHFD1, NADK, C9, TKT, PNPLA8, INSYN2B, SCIN, PHF10, PHETA2,
SEL1L2, LMF2, ZNF560, LIN37, PLAGL2, KRTAP19-8, KLK12, ADAMTS2, PGM2L1, ZNF813, AGBL4, IL16, MYBPC2, CPAMD8, PCM1, ADCY10, ITSN1, LARP4, BICD1, PTPA, KCNN2, IQCH, NEK10, ZG16B, MARCHF8,
UHRF1, SORCS1, ANKRD18A, MAPK15, CASP8, IFT70A, TNIP1, TNFRSF11B, EML6, LRRK1, DNAI1, ANXA4, ANO9, CUX2, LRIF1, FAM133B, PIKFYVE, NELL1, DPP8, NOP58, UNC5A, CUX1, SCN10A, GFOD2, BRPF1,
ZFP1, KMT2C, PLEKHA8, UBE2Q1, RYR1, BLVRA, MUC4, MLNR
